Organism: Rattus norvegicus
Source: Alliance of Genome Resources disease annotations
Evidence codes: IDA direct assay

Associated genes (1):
- Klrk1 (killer cell lectin like receptor K1): implicated, IDA PMID:15048723

Further genes annotated to more specific terms (4):
- Mtap (methylthioadenosine phosphorylase)
- Creb1 (cAMP responsive element binding protein 1)
- Ppargc1a (PPARG coactivator 1 alpha)
- Mfhas1 (multifunctional ROCO family signaling regulator 1)

Disease: histiocytoma
A neoplasm containing HISTIOCYTES. Important forms include BENIGN FIBROUS HISTIOCYTOMA; and MALIGNANT FIBROUS HISTIOCYTOMA.
Identifier: DOID:4231
Synonyms: histiocytomas
Parent terms: is a connective tissue benign neoplasm; is a Fibrous Tissue Neoplasms
Child terms with annotated genes: malignant fibrous histiocytoma (2); fibrous histiocytoma (2)
